Organism: Mus musculus
Source: miEAA, miRBase Family precursor

microRNAs (4):
- mmu-mir-130a
- mmu-mir-130b
- mmu-mir-301a
- mmu-mir-301b

microRNA set: mir-130
